Organism: Xenopus laevis
Source: Alliance of Genome Resources disease annotations
Evidence codes: IEA electronic annotation

Associated genes (1):
- mthfd1.L (methylenetetrahydrofolate dehydrogenase (NADP+ dependent) 1, methenyltetrahydrofolate cyclohydrolase, formyltetrahydrofolate synthetase L homeolog): implicated via orthology, IEA based on MTHFD1 (Hsa)

Disease: combined immunodeficiency and megaloblastic anemia with or without hyperhomocysteinemia
A vitamin metabolic disorder characterized by combined immunodeficiency, megaloblastic anemia, and variable additional phenotypes including hyperhomocysteinemia, hemolytic uremic syndrome, macrocytosis, epilepsy, hearing loss, retinopathy, mildly impaired intellectual development, lymphopenia involving all subsets, and low T-cell receptor excision circles that has material basis in compound heterozygous mutation in the MTHFD1 gene on chromosome 14q23.
Identifier: DOID:0070742
Synonyms: CIMAH; methylenetetrahydrofolate dehydrogenase 1 deficiency; MTHFD1 deficiency
Parent terms: is a vitamin metabolic disorder; is a autosomal recessive disease; is a combined immunodeficiency; is a megaloblastic anemia
